Gene list: PMC5974201-Data Sheet 1.XLS-Young Vs AD Up-Node2
Species: Homo sapiens
Database: Enrichr library Rummagene signatures
Study: PMC5974201
Set type: gene sets mined from supplementary tables of open-access papers
Resource: https://rummagene.com/

Labelled up (856):
A2M, AATF, ABCA1, ABCC8, ABI1, ABI3, ABL1, ACAA1, ACACB, ACADL, ACADM, ACADS, ACP5, ACSL1, ACSS2, ACTB, ACTL6A, ACTN1, ACTN4, ADAM15, ADCY6, ADH1A, ADH1B, ADH1C, ADM,
ADRA1D, ADRB2, AEBP2, AFF1, AGRP, AKAP13, AKAP3, AKR1C1, AKR1C2, AKR1C3, AKR1C4, AKT1, ALDH1L1, ALDH3B2, ANAPC5, ANGPT2, ANXA1, ANXA2, ANXA2P2, ANXA5, ANXA7, AOX1, AP1B1, AP4E1, APC,
APC2, APLNR, APOA1, AR, ARAF, ARF1, ARHGAP22, ARHGDIB, ARHGEF1, ARID1B, ARRB1, ARRB2, ASCC2, ATF3, ATF4, ATF7, ATF7IP, ATG12, ATN1, ATP2A1, ATP5ME, ATP5MF, ATP6V1B1, ATP6V1E2, ATXN7,
AURKA, AURKB, B2M, BAG3, BANF1, BATF, BCAR1, BCL2, BCL2L1, BCL6, BCL7C, BCLAF1, BCR, BDP1, BHLHE40, BLK, BMP7, BMPR1B, BRD1, BRD8, BTK, C1QA, C3, C5, CACNA1A,
CADM1, CALCOCO2, CALML3, CAMK2G, CANX, CAPN2, CASP3, CASP8, CATSPERT, CAV1, CBL, CCL2, CCL5, CCN1, CCNA2, CCNT1, CCNT2, CCR5, CD14, CD36, CD4, CD40, CD44, CD59, CD63,
CD74, CD81, CD82, CDC45, CDC6, CDH2, CDK2, CDK4, CDK9, CDKN1A, CDKN2C, CDSN, CEACAM1, CEACAM5, CEACAM6, CEACAM7, CEBPA, CEBPB, CEBPD, CEBPG, CENPA, CEP76, CFLAR, CFTR, CHD2,
CHPF, CHPT1, CLCF1, CLDN5, CLU, CNBP, CNTF, COL17A1, COL1A1, COL1A2, COL2A1, COMMD1, COPS6, CPNE1, CREB1, CREBBP, CRLF1, CRYAA, CRYAB, CSF1R, CSF3R, CSK, CSNK1A1, CSNK1D, CSNK1E,
CSRP1, CSRP3, CST3, CTBP1, CTBP2, CTCF, CTNNA1, CTNNB1, CTSK, CTTN, CUL4A, CXCL1, CXCL13, CXCL2, CXCL3, CXCR4, CXXC5, CYFIP1, CYP1A2, CYP27A1, CYP4A11, CYP4A22, CYP7A1, CYTH1, DAG1,
DAPK1, DCAF11, DCC, DCN, DDB1, DDOST, DDR2, DDX17, DDX56, DGKB, DHFR, DHFR2, DHRS1, DIAPH1, DIAPH3, DKK1, DLG1, DMD, DNAJA3, DNAJC7, DNM2, DPF2, DPP4, DPYSL2, DRD3,
DRD4, DUSP1, DVL3, DYNLT1, E2F4, E2F6, EBF1, EDN1, EED, EEF1A1, EEF1A1P5, EEF1D, EGF, EGFR, EGR1, EHHADH, EHMT2, EIF3B, EIF3I, ELF1, ELK1, ELK4, ELP1, EMD, ENO1,
EP300, EP400, EPB41, EPHB1, ERBB2, ESCO1, ESR1, ESRRA, ESS2, ETS1, EWSR1, EXOC3, EXOSC4, EXOSC6, EXOSC8, EXT2, EZR, F3, FADS2, FAM107A, FANCG, FBXL3, FBXW11, FCER1G, FDFT1,
FGF1, FGF2, FGFR2, FGFR4, FGR, FHL3, FLI1, FLII, FLNA, FN1, FOS, FOSL2, FOXA1, FOXA2, FOXO1, FOXO3, FTH1, FURIN, FXR1, FXR2, FYN, G3BP1, GAB2, GAB4, GABARAPL2,
GABPB2, GABRB1, GADD45A, GADD45B, GAK, GAPDH, GATA1, GATA2, GATAD2A, GCLC, GCLM, GDI1, GFAP, GGA1, GJA1, GLI3, GLO1, GMNN, GNA12, GNA13, GNAI2, GNAI3, GNB2, GNG12, GOPC,
GPX1, GRB7, GRIN2B, GRIN3A, GSN, GSTM2, GSTP1, GTF2B, GTF2F1, HADHB, HAP1, HCLS1, HDAC1, HDAC3, HDAC4, HDAC5, HEXA, HEYL, HGS, HIF1A, HIPK1, HIPK2, HK2, HLA-DRA, HMG20B,
HMGB1, HMGCS2, HMGN3, HMOX1, HNF4A, HNRNPA1, HNRNPA1L2, HNRNPA1L3, HNRNPAB, HNRNPC, HNRNPCL1, HNRNPCL2, HNRNPCL4, HNRNPL, HNRNPU, HNRNPUL1, HOXC13, HSD17B8, HSP90AA1, HSP90AA4P, HSP90B1, HSP90B2P, HSPA5, HSPA9, HSPB1,
HSPB8, HSPG2, HYAL2, IAPP, ICAM1, ID1, ID3, IFITM2, IFITM3, IFNAR2, IKBKB, IKBKG, IL16, IL18, IL1B, IL2, IL20, IL4, IL6, IL6ST, ILK, IMPDH2, INHBE, INO80, INPP5D,
INPPL1, INTS11, IQGAP2, IRAK1, IRF1, IRF3, IRF7, IRF8, IRS2, ITGA5, ITGA6, ITGA7, ITGAV, ITGB1, ITGB2, ITGB4, ITGB5, ITPK1, ITPKB, JAM2, JUNB, JUND, JUP, KAT2A, KAT2B,
KAT5, KCNH4, KCNJ2, KCNJ8, KEAP1, KHK, KHSRP, KIF13A, KIF13B, KLF1, KLF6, KLHL12, KNG1, KPTN, KRTAP4-11, KRTAP4-12, KRTAP4-6, KRTAP4-7, LAMP1, LAP3, LAPTM5, LASP1, LCK, LDLR, LEMD3,
LMNA, LPIN1, LPL, LRP1, LYN, MADCAM1, MAFB, MAFF, MAFK, MAGI2, MAOB, MAP1LC3B, MAP1LC3B2, MAP3K5, MAPK11, MAPK14, MAPK3, MAPK7, MAVS, MAX, MCM5, MDFI, MEPCE, MGAT1, MGMT,
MGST1, MITF, MLH1, MME, MMP2, MMP7, MMP9, MORF4L1, MORF4L2, MPDZ, MSN, MT1X, MT2A, MTA1, MTA3, MTR, MVD, MXI1, MYBPC1, MYD88, MYL2, MYLK, MYO10, MYO1C, MYO7A,
MYOD1, MYPN, NAA38, NAGK, NARS1, NCAM1, NCF2, NCOA1, NCOA4, NCOA5, NCOR2, NEBL, NEDD4, NEK6, NEK9, NF2, NFATC1, NFATC2, NFATC3, NFE2, NFE2L2, NFKB1, NFKB2, NFKBIA, NFYB,
NHERF2, NLRP1, NOS2, NOTCH1, NPAS2, NPFF, NPHP4, NPPA, NPR2, NR1H2, NR1H4, NR2C2, NR3C1, NRF1, NRP2, NSMAF, NUDT3, NUP214, ODC1, ORMDL3, OSBPL1A, OSGEP, OXSR1, P2RX7, P4HB,
PABPC1, PABPC3, PABPC4, PAK2, PAK4, PARD3, PARD6A, PAWR, PAX5, PBX3, PCBD1, PCF11, PCK1, PCLAF, PCNA, PCNT, PDE6D, PDGFRB, PDK2, PDK4, PDZK1, PDZK1P1, PFKFB3, PFN1, PGD,
PGM3, PGS1, PHGDH, PIK3CA, PIK3R1, PIM2, PIM3, PKN1, PKP2, PLA2G4A, PLAU, PLB1, PLCB3, PLCD1, PLCG1, PLD2, PLEC, PLIN1, PLSCR1, PLTP, PLXNB1, PML, PNN, PNPLA2, PNPO,
POLR2A, POMC, POU2F2, PPA1, PPARA, PPARD, PPARG, PPP1CC, PPP1R16A, PPP2CB, PRDX1, PREB, PRKCA, PRKCD, PRKD2, PRP4K, PRPF3, PRPF40A, PSAP, PSG1, PSG3, PSG4, PSG6, PSG7, PSG8,
PSG9, PSMA2, PSMC5, PSTPIP1, PTAFR, PTBP1, PTGER4, PTK2, PTPRA, PUF60, PXN, RAB5A, RAB5B, RAC2, RAD21, RAD51, RAD9A, RALGDS, RAMP1, RARA, RASA1, RASD1, RB1, RBM15, RBM17,
RBM28, RCC1, RELA, REN, REST, RFC4, RFX1, RFX5, RGS20, RHOA, RHOQ, RING1, RNF139, RPAP1, RPL11, RPL23A, RPL27, RPL30, RPL32, RPLP0, RPLP0P6, RPLP1, RPS16, RPS18, RPS19,
RPS2, RPS25, RPS3, RPS6, RPS6KA2, RPS6KA5, RTN4, RUVBL1, RUVBL2, RXRA, RYR1, S100A10, S100A6, S100A8, S100A9, SAT1, SCAMP2, SCNN1B, SCP2, SCYL3, SDC2, SDC4, SDCBP, SDHC, SEC61B,
SELE, SELL, SERPINE1, SETDB1, SF3A2, SGK1, SGPP1, SGPP2, SH2B2, SHC1, SIN3A, SIN3B, SIRT1, SIX5, SKI, SKIL, SLC11A2, SLC27A6, SLC4A1, SMAD1, SMAD2, SMAD3, SMAD4, SMAD9, SMO,
SMPD2, SNAPIN, SNRNP70, SNRPA, SNRPG, SNRPGP15, SNX9, SOD2, SORBS3, SOS1, SOX10, SOX9, SP1, SP2, SPARC, SPHK1, SPI1, SPTAN1, SPTLC2, SREBF2, SRF, SRGN, SRRM2, ST3GAL2, STAB2,
STAT1, STAT2, STAT3, STAT6, STIP1, STK11, STX8, SULT1E1, SYK, SYT9, TAF1, TAF1L, TAF7, TAL1, TBCB, TBP, TCF12, TCF4, TGFB1, TGFBR1, TGFBR2, TGIF1, TGM2, TIMP1, TIRAP,
TJP1, TK1, TLE1, TMEM53, TMSB4X, TNF, TNFAIP3, TNFRSF14, TNFRSF1A, TNFSF11, TNK2, TNNI2, TNNI3, TNNT1, TNPO1, TNRC6B, TOB1, TOM1L1, TOMM40, TP53, TPD52L1, TPTEP2-CSNK1E, TRAF2, TRAF6, TRIM26,
TRIM28, TRIP13, TRIP6, TRPC6, TRPV4, TSC2, TSC22D3, TSG101, TTK, TUBGCP2, TUBGCP4, TUFM, TXLNB, TYK2, UBA1, UBA52, UBC, UBE2D3, UBE2G2, UBE2I, UBR5, UCKL1, UCN, UGP2, UNC119,
UPF2, UPP1, USF2, USP1, USP8, VAMP3, VCAN, VCL, VCPIP1, VDR, VIM, VIPR1, WASF2, WNK1, WNT2, XPC, XRN1, YAP1, YBX1, YES1, ZBTB12, ZBTB16, ZBTB33, ZBTB7A, ZEB1,
ZFP36, ZFP36L1, ZNF143, ZNF217, ZNF354A, ZNF592
